# PROX2 (prospero homeobox 2)

Organism: Homo sapiens
Source: ChEA3 tissue library, pancreas
Content: genes co-expressed with the factor in samples of this tissue

Co-expressed genes (300):
RP11-2H8.4, RP1-217P22.2, IQCF1, SRP72P2, CLLU1, RAX2, FABP2, XX-CR54.1, AL138479.3, SMCO3, CCDC83, USP26, DUXAP7, CIMAP1C, BEST2, RP11-307F22.2, RP11-480I12.2, AC016894.1, CCDC38, AC074141.1, AC009963.3, RP11-740N7.4, HSD17B13, LRRC10, RP11-223J15.2,
PRAMEF19, SRP68P3, SDR42E2, SUGT1P2, RP11-314A15.2, HMGN1P10, RP13-580B18.1, WFDC12, MOCS3, SNTN, PRDM14, STMND1, RP11-617J18.1, OR7A5, SPACA7, GVQW1, RP11-231P20.6, CPLX4, HLA-DPB2, RP11-166O4.4, RP11-106D4.3, HMGB1P17, CLEC3A, RP11-744K17.8, PLA2G4D,
DNAAF6, PIWIL2, ACOXL, RPSAP6, AC004076.7, MSANTD1, IQCC, CHRM5, RP11-730A19.5, C1orf167, OXCT2, RSPH10B, RSPH10B2, GDF5-AS1, RP11-697E2.12, AL049794.1, GUCY2D, ZPBP2, PKD2L1, RP11-99A14.1, MCCD1, OR51E2, RP11-574M7.1, GARIN6, ZNF396,
AC004980.9, FBXO24, MANSC4, FAM186A, ZNF962P, HARBI1, LRRC9, RP11-626K17.5, CICP12, AC107081.1, RPL7L1P1, CTD-2384B9.1, POTEH, RP11-257K9.8, RP11-275F13.3, PTGES3P2, SLC4A5, RP11-493G17.4, RP11-478C1.8, BEST4, GABRQ, RP11-159F24.2, RPL13AP23, RFTN1P1, CCDC196,
RP11-266L9.1, WBP2P1, VSX1, RP11-805L22.2, GFRAL, AMER2, CCNJP2, MAGEB18, RPL17P1, DNAH7, EDDM3A, SEPTIN7P6, RP11-115C21.4, GGNBP2, CTB-113I20.1, CHRNB3, RP4-675G8.3, MRPL53P1, GJD4, ZNF773, RP11-411B6.6, AOX2P, PES1P2, LAMTOR3P2, LGALS14,
BEND3P1, AC067945.3, IGKV1D-17, RPS26P13, PNPLA5, AC116050.1, RPL23AP91, RPL35AP3, ASZ1, RP11-763B22.3, CD300LD, TOGARAM1, RANP8, YIPF7, DPY19L2P4, OR52I2, ENPP7P8, RP11-757C15.4, ZNF675, AC000367.1, HSD17B7P1, MCCD1P2, SPAG11B, SPESP1, PLET1,
TSSK1B, RP11-586E1.1, OR5BE1P, TRIM51, RP11-14I17.1, RP11-254B13.4, MIX23P3, CTD-2525I3.8, AC018463.4, RP11-29B11.5, FADS6, RPL12P11, FUT2BP, FOXI3, RP11-208G20.3, PHB1P7, RP11-556O9.3, RP11-504P24.3, EEF1B2P1, AL049758.2, RP11-290D2.5, ASB14, TEX38, PDE6C, CUL4AP1,
RD3, SHISAL2A, RP11-684B2.3, RP3-393P12.1, KCNC2, HMGB1P16, TXNDC8, SDR16C6P, CASKP1, RP11-93M12.1, CTD-2552B11.3, NECAP1P2, KCTD9P4, RP11-167N24.3, CCDC81, MIX23P1, RP11-529A4.7, TRGVB, ACTG1P9, PANO1, LRRC37A11P, RP11-271C24.3, OR13D1, OPRM1, RP11-163O19.16,
LRRN3, CTD-2319I12.3, SALL4P5, LRRC70, RP11-337C18.4, ENPP7P5, SLC7A13, RP11-812D23.1, LARP7P2, PUDPP3, RP11-534P19.1, RP11-11M20.2, KRTAP13-1, EIF4E2P2, RP11-360D2.2, RP11-266I3.1, RP5-1068H6.1, OR6C76, TAF13P2, PRR13P3, RP11-24B13.2, RP11-3J11.1, RP1-90J20.14, RP5-1059H15.1, VN1R107P,
KRTAP23-1, RP3-323K23.3, RP11-5P18.3, NXF2, RP11-312B18.1, MEIOSIN, RARRES2P8, IRGM, SSUH2, CTC-523E23.10, RP11-972P1.8, AC087392.1, SEPTIN14P8, PDHA1P1, CTC-429C10.7, CH17-38B12.4, AC015922.7, CTB-16J4.1, AC079807.3, RP11-401N16.2, CTD-2272G21.3, OSTCP6, AC245015.1, RP1-8B22.2, RP4-800M22.1,
DDX4, MINAR2, ABCD1P5, RP11-34P1.1, TAFA2, NPY6RP, RP11-492D6.3, RP13-130D24.1, FOXI1, RP11-479O9.3, MTND1P16, SLC9C2, SIGLEC11, FMR1NB, GTSF1, LINC00933, TMPRSS11BNL, AL138706.1, C20orf144, AC004754.3, ZNF90P1, KCTD9P1, ZNF597, HTR1DP1, TRIM53BP,
DELEC1, AACSP1, PHB1P12, RP11-147L13.7, KRTAP13-2, CDC42P4, SUCLA2P3, CCL3L3, GCNT7, CBY3, RP3-399J4.2, ATP5MGL, CYP46A1, TAS2R64P, MCPH1, RP11-480N24.4, MMP20, PABPC1P11, NEK10, ZNF667, ST3GAL3, RP1-85D24.3, PIP5KL1, RP11-757G14.3, CATSPER4
